Relations of Homo sapiens PGK2 in curated interaction databases, through Pathway Commons

PGK2 interacts with ABTB2 (BioGRID) [PMID 33961781]; AIFM3 (IntAct/BioGRID) [PMID 28514442, 33961781]; AKR1A1 (BioGRID) [PMID 26344197]; AKR1B1 (BioGRID) [PMID 26344197]; ALDOC (BioGRID) [PMID 26344197]; ASPA (IntAct/BioGRID) [PMID 28514442]; ENO1 (BioGRID) [PMID 26344197]; ENO3 (BioGRID) [PMID 26344197]; ENTPD7 (IntAct/BioGRID) [PMID 28514442, 33961781]; ESR1 (IntAct/BioGRID) [PMID 28514442, 33961781]; FLCN (IntAct/BioGRID) [PMID 28514442, 33961781]; GARIN2 (IntAct/BioGRID) [PMID 28514442, 33961781]; GDPD1 (BioGRID) [PMID 33961781]; HEPN1 (BioGRID) [PMID 33961781]; HOXC4 (BioGRID) [PMID 33961781]; HSPE1 (BioGRID) [PMID 26344197]; INTS10 (IntAct/BioGRID) [PMID 28514442, 33961781]; IP6K2 (IntAct/BioGRID) [PMID 28514442, 33961781]; LDHAL6A (BioGRID) [PMID 26344197]; LRRC40 (IntAct/BioGRID) [PMID 28514442, 33961781]; MAP1B (BioGRID) [PMID 35777956]; MSN (BioGRID) [PMID 26344197]; ORM1 (BioGRID) [PMID 33961781]; PGK1 (IntAct/BioGRID) [PMID 28514442, 33961781, 35271311]; POF1B (IntAct/BioGRID) [PMID 28514442, 33961781].
PGK2 interacts with POLL (BioGRID) [PMID 33961781]; PRDM5 (IntAct/BioGRID) [PMID 28514442, 33961781]; PRKN (BioGRID) [PMID 35256949]; RNF13 (BioGRID) [PMID 33961781]; RPE (BioGRID) [PMID 26344197]; SCMH1 (IntAct/BioGRID) [PMID 28514442, 33961781]; SENP2 (IntAct/BioGRID) [PMID 28514442, 33961781]; SHMT1 (BioGRID) [PMID 26344197]; SLC13A2 (BioGRID) [PMID 33961781]; SPMIP4 (IntAct/BioGRID) [PMID 28514442, 33961781]; SYT1 (IntAct/BioGRID) [PMID 28514442, 33961781]; SYT3 (IntAct/BioGRID) [PMID 28514442, 33961781]; TAGLN3 (BioGRID) [PMID 26344197]; TNIP1 (BioGRID) [PMID 36898370]; UTP15 (BioGRID) [PMID 33961781]; ZCCHC12 (IntAct/BioGRID) [PMID 28514442, 33961781]; ZNF416 (IntAct/BioGRID) [PMID 28514442, 33961781]; ZNF460 (BioGRID) [PMID 33961781]; ZSCAN12 (IntAct/BioGRID) [PMID 28514442, 33961781].